# Acute Kidney Tubular Necrosis

Organism: Homo sapiens
Source: DisGeNET, curated associations
Class: Disease or Syndrome

Associated genes (4):
- PPARA (peroxisome proliferator activated receptor alpha): score 0.31; CTD; 1 papers
- FABP1 (fatty acid binding protein 1): score 0.30; CTD; 1 papers
- POMC (proopiomelanocortin): score 0.30; CTD; 2 papers
- SOD2 (superoxide dismutase 2): score 0.30; CTD; 1 papers

UMLS: C0022672
